# DG(20:5(5Z,8Z,11Z,14Z,17Z)/22:5(7Z,10Z,13Z,16Z,19Z)/0:0)

Organism: Homo sapiens
Source: Harmonizome dataset HMDB Metabolites of Enzymes
Set type: metabolite
Association: protein-metabolite associations by manual literature curation
Measurement: association by literature curation

Genes (120):
- AGK (acylglycerol kinase)
- AKAP13 (A-kinase anchoring protein 13)
- ARAF (A-Raf proto-oncogene, serine/threonine kinase)
- ARHGAP29 (Rho GTPase activating protein 29)
- ARHGAP45 (Rho GTPase activating protein 45)
- ARHGEF2 (Rho/Rac guanine nucleotide exchange factor 2)
- ARHGEF28 (Rho guanine nucleotide exchange factor 28)
- AWAT1 (acyl-CoA wax alcohol acyltransferase 1)
- AWAT2 (acyl-CoA wax alcohol acyltransferase 2)
- BRAF (B-Raf proto-oncogene, serine/threonine kinase)
- CDC42BPA (CDC42 binding protein kinase alpha)
- CDC42BPB (CDC42 binding protein kinase beta)
- CDC42BPG (CDC42 binding protein kinase gamma)
- CDIPT (CDP-diacylglycerol--inositol 3-phosphatidyltransferase)
- CDS1 (CDP-diacylglycerol synthase 1)
- CDS2 (CDP-diacylglycerol synthase 2)
- CEL (carboxyl ester lipase)
- CHN1 (chimerin 1)
- CHN2 (chimerin 2)
- CHPT1 (choline phosphotransferase 1)
- CIT (citron rho-interacting serine/threonine kinase)
- DAGLA (diacylglycerol lipase alpha)
- DAGLB (diacylglycerol lipase beta)
- DEF8 (differentially expressed in FDCP 8 homolog)
- DGAT1 (diacylglycerol O-acyltransferase 1)
- DGAT2 (diacylglycerol O-acyltransferase 2)
- DGAT2L6 (diacylglycerol O-acyltransferase 2 like 6)
- DGKA (diacylglycerol kinase alpha)
- DGKB (diacylglycerol kinase beta)
- DGKD (diacylglycerol kinase delta)
- DGKE (diacylglycerol kinase epsilon)
- DGKG (diacylglycerol kinase gamma)
- DGKH (diacylglycerol kinase eta)
- DGKI (diacylglycerol kinase iota)
- DGKK (diacylglycerol kinase kappa)
- DGKQ (diacylglycerol kinase theta)
- DGKZ (diacylglycerol kinase zeta)
- GAL3ST1 (galactose-3-O-sulfotransferase 1)
- GMIP (GEM interacting protein)
- KSR1 (kinase suppressor of ras 1)
- KSR2 (kinase suppressor of ras 2)
- LIPC (lipase C, hepatic type)
- LIPE (lipase E, hormone sensitive type)
- LIPF (lipase F, gastric type)
- LIPG (lipase G, endothelial type)
- LPL (lipoprotein lipase)
- MOGAT1 (monoacylglycerol O-acyltransferase 1)
- MOGAT2 (monoacylglycerol O-acyltransferase 2)
- MOGAT3 (monoacylglycerol O-acyltransferase 3)
- MYO9A (myosin IXA)
- MYO9B (myosin IXB)
- PCYT1A (phosphate cytidylyltransferase 1A, choline)
- PDZD8 (PDZ domain containing 8)
- PGS1 (phosphatidylglycerophosphate synthase 1)
- PITPNM1 (phosphatidylinositol transfer protein membrane associated 1)
- PLCB1 (phospholipase C beta 1)
- PLCB2 (phospholipase C beta 2)
- PLCB3 (phospholipase C beta 3)
- PLCB4 (phospholipase C beta 4)
- PLCD1 (phospholipase C delta 1)
- PLCD3 (phospholipase C delta 3)
- PLCD4 (phospholipase C delta 4)
- PLCE1 (phospholipase C epsilon 1)
- PLCG1 (phospholipase C gamma 1)
- PLCG2 (phospholipase C gamma 2)
- PLCH1 (phospholipase C eta 1)
- PLCH2 (phospholipase C eta 2)
- PLCZ1 (phospholipase C zeta 1)
- PLEKHM1 (pleckstrin homology and RUN domain containing M1)
- PLEKHM1P1 (pleckstrin homology and RUN domain containing M1 pseudogene 1)
- PLEKHM3 (pleckstrin homology domain containing M3)
- PLPP1 (phospholipid phosphatase 1)
- PLPP2 (phospholipid phosphatase 2)
- PLPP3 (phospholipid phosphatase 3)
- PNLIP (pancreatic lipase)
- PNLIPRP1 (pancreatic lipase related protein 1)
- PNLIPRP2 (pancreatic lipase related protein 2 (gene/pseudogene))
- PNLIPRP3 (pancreatic lipase related protein 3)
- PNPLA2 (patatin like domain 2, triacylglycerol lipase)
- PNPLA3 (patatin like domain 3, 1-acylglycerol-3-phosphate O-acyltransferase)
- PNPLA4 (patatin like domain 4, phospholipase and triacylglycerol lipase)
- PRKCA (protein kinase C alpha)
- PRKCB (protein kinase C beta)
- PRKCD (protein kinase C delta)
- PRKCE (protein kinase C epsilon)
- PRKCG (protein kinase C gamma)
- PRKCH (protein kinase C eta)
- PRKCI (protein kinase C iota)
- PRKCQ (protein kinase C theta)
- PRKCZ (protein kinase C zeta)
- PRKD1 (protein kinase D1)
- PRKD2 (protein kinase D2)
- PRKD3 (protein kinase D3)
- RACGAP1 (Rac GTPase activating protein 1)
- RAF1 (Raf-1 proto-oncogene, serine/threonine kinase)
- RAPGEF2 (Rap guanine nucleotide exchange factor 2)
- RASGRP1 (RAS guanyl releasing protein 1)
- RASGRP2 (RAS guanyl releasing protein 2)
- RASGRP3 (RAS guanyl releasing protein 3)
- RASGRP4 (RAS guanyl releasing protein 4)
- RASSF1 (Ras association domain family member 1)
- RASSF5 (Ras association domain family member 5)
- ROCK1 (Rho associated coiled-coil containing protein kinase 1)
- ROCK2 (Rho associated coiled-coil containing protein kinase 2)
- SGMS1 (sphingomyelin synthase 1)
- SGMS2 (sphingomyelin synthase 2)
- SNTG1 (syntrophin gamma 1)
- STAC (SH3 and cysteine rich domain)
- STAC2 (SH3 and cysteine rich domain 2)
- STAC3 (SH3 and cysteine rich domain 3)
- TNS2 (tensin 2)
- TRPC3 (transient receptor potential cation channel subfamily C member 3)
- TRPC6 (transient receptor potential cation channel subfamily C member 6)
- TRPC7 (transient receptor potential cation channel subfamily C member 7)
- UNC13A (unc-13 homolog A)
- UNC13B (unc-13 homolog B)
- UNC13C (unc-13 homolog C)
- VAV1 (vav guanine nucleotide exchange factor 1)
- VAV2 (vav guanine nucleotide exchange factor 2)
- VAV3 (vav guanine nucleotide exchange factor 3)

Link: http://www.hmdb.ca/metabolites/HMDB07584
